# GO0016817 hydrolase activity acting on acid anhydrides

Organism: Mus musculus
Source: miEAA, miRWalk GO mature

microRNAs (9):
- mmu-let-7b-5p
- mmu-miR-124-3p
- mmu-miR-136-5p
- mmu-miR-181a-5p
- mmu-miR-19b-3p
- mmu-miR-297a-5p
- mmu-miR-324-3p
- mmu-miR-340-5p
- mmu-miR-425-5p
